GO term: regulation of pericentric heterochromatin formation
Species: Drosophila melanogaster
Database: Gene Ontology annotations
Description: Any process that modulates the frequency, rate or extent of heterochromatin formation at the centromere. Chromatin silencing at the centromere is the repression of transcription of centromeric DNA by altering the structure of chromatin.
Identifier: GO:0090052
Synonyms: regulation of chromatin silencing at centromere; regulation of pericentric heterochromatin assembly
Parent terms: is a regulation of heterochromatin formation
Regulates: regulates pericentric heterochromatin formation
Child terms with annotated genes: positive regulation of pericentric heterochromatin formation (1)
Aspect: biological process
Evidence codes: IMP mutant phenotype

Genes annotated directly (1):
- mu2 (mutator 2): involved in, IMP PMID:25934801

Further genes annotated to more specific terms (1):
- Su(var)3-7 (Suppressor of variegation 3-7)
